# S-(hydroxymethyl)glutathione dehydrogenase activity (GO:0051903)

Organism: Mus musculus
Source: miEAA, GO Annotations indirect mature

microRNAs (1):
- mmu-miR-301b-3p
